# cellular hyperosmotic response

Organism: Dictyostelium discoideum
Source: Gene Ontology annotations
Aspect: biological process
Evidence codes: IBA biological aspect of ancestor; IDA direct assay

Any process that results in a change in state or activity of a cell (in terms of movement, secretion, enzyme production, gene expression, etc.) as a result of detection of, or exposure to, a hyperosmotic environment, i.e. an environment with a higher concentration of solutes than the organism or cell.

Genes annotated directly (2):
- adcA (FYVE-type zinc finger-containing protein): involved in, IDA PMID:24267687
- dhkJ (HisK family protein kinase): involved in, IBA

Identifier: GO:0071474
Synonyms: cellular HOG response; cellular hypertonic response; cellular response to hypertonicity
Parent terms: is a hyperosmotic response; is a cellular response to osmotic stress
